Gene set: FOXA2
Organism: Homo sapiens
Source: Harmonizome dataset ENCODE Transcription Factor Targets (part 3 of 3)
Set type: transcription factor
Association: target gene-transcription factor associations by binding of transcription factor near transcription start site of gene
Measurement: transcription factor DNA-binding by ChIP-seq
forkhead box A2. This gene encodes a member of the forkhead class of DNA-binding proteins. These hepatocyte nuclear factors are transcriptional activators for liver-specific genes such as albumin and transthyretin, and they also interact with chromatin. Similar family members in mice have roles in the regulation of metabolism and in the differentiation of the pancreas and liver. This gene has been linked to sporadic cases of maturity-onset diabetes of the young. Transcript variants encoding different isoforms have been identified for this gene. [provided by RefSeq, Oct 2008] (NCBI Entrez Gene Database, 3170)
Link: http://www.ncbi.nlm.nih.gov/gene/3170

Genes, continued:
HPS3 ZNF282 PCYT2 EGLN2 ZNF580 BORCS7-ASMT CANX LOC100288974 ATP6V1D ZC3H12D GLOD4 CEP135 CDKN1B TOMM20L DCAF4 RCOR3 LYPLA1 GXYLT1 EEF1AKMT1 ACP2 PDXDC2P-NPIPB14P KLHL42 YARS1 VPS35 RBBP8
NKX2-2 TRIM6 DNAJB2 TMC8 USP40 ZNF461 FBXL3 PSIP1 TTC7A SLC68A1 GAN FKBP1A MRPS14 MIR4754 RPP25L FOXO4 PKP4 AGPAT3 ARID4A TGFBR2 EP300 SNORA71D MTTP TRPC6 WRAP53
TEX261 MED25 FGD3 MCM6 ZNF398 POGK RPL13AP5 EARS2 MAFG PPIAL4D WDR37 PDIA5 PPARGC1A SLC6A2 NPC1 FGB IDS POC5 SLITRK6 EBPL ZNFX1 MIR4519 CDHR2 CAVIN2 TEFM
SYNE2 SACK1D POMT2 DEFB4B PBX4 TGFB3 FSAF1 GANC TMEM128 GNB1L CAPG STIM2 NALCN ABCC11 LTN1 COQ10A SAV1 DUSP3 RFXAP ZSCAN22 SLC9A1 SCARNA6 YWHAE SNX17 TNPO1
KHK ISOC2 NUP42 LOC648691 SNORA67 ABCC3 H2BC12 SRSF4 RPL35 TOGARAM1 NSMCE1 LRRC36 GABARAPL1 H3C4 EGLN1 VCPIP1 SEC61G PAWR AMH MPST TYW1 PDGFD KLHL28 LOC100288069 MED28
RPL11 SNRNP25 MIR376B CLU SPAST SPART-AS1 APOLD1 MIR3649 CBX2 SELENOH RSRC1 CD302 TMEM212 SNPH INO80D TNP2 ATF7IP2 CTU2 GAPDHS SNHG12 CLPTM1L CDHR3 S100A13 RPP38-DT SREBF2
BNIP5 ARHGAP10 RUSC2 ACO2 BBX URGCP RESF1 ZNF22-AS1 ZBTB6 CAMK2D TWF1 PRR13 SOAT1 MTX1 RAB5B MIR18A TM2D3 SLC33A1 ANKRD52 SNW1 RAB3D GTF2A2 MIR3074 DRC10 MIR658
PLLP SEC31A GUSBP15 CYP4A11 PYGB ANKRD46 FOXA1 CYP4F12 KATNIP ATP1A1-AS1 HECTD2 LOC283332 SLX9 NYNRIN SLC40A1 TPI1P3 FLJ37201 WDR45B INF2 LIPC TGM3 LARP1 HSPA12A CIMIP6 ACAP3
CDC37L1 DPP4 ZCCHC17 TCN2 PTPRE NUGGC SLC2A10 ANKRD13A ASB16 BCL10 YES1 SLC25A45 DNAJC19 CACNA2D4 MIR376A2 PEX2 VCPKMT EEF1A1 CNOT8 DNMT3A LINC00471 RSL1D1 FZD1 SECISBP2L CREBL2
PLEKHG4 ITGA2 MIR4521 RPL23AP53 BNIP2 VPS45 MIR4795 GASK1B MIR30C1 SLC22A10 MIR1976 ZBTB25 MIR4775 SOCS5 TMEM70 IPO4 CDC23 NPTXR DNAJC10 PCIF1 GNL3L NCBP1 SNORD42B SRARP CYP1A1
RNASE4 MAGI1 CFAP90 CDK13 MYDGF XPOT IL9 PPP2CA DYNC1I2 ZNF750 FN3K KRT17 AP2B1 CASP10 GNPTG DAP C12orf60 TPK1 BRPF3 TRAPPC6A ROCK1P1 MNT ERICH6 GSTA2 LOC143666
PLTP TMEM216 DET1 TRIP12 ADAMTS9-AS2 UBE2D4 PRDX4 MALAT1 MMP15 TMEM52 RNF7 FNDC8 CXorf58 PCBP1-AS1 CLCC1 FXN ADAM9 APOM LOC644189 ZNF777 PLK3 DCBLD2 IL6ST MIR320C1 DMRTA1
SHROOM4 EIF3E MT2A DSCR9 MTVR2 UBE2F BRK1 ROCK1 NR1H3 CCDC9 NRTN KIAA0319L GOLGA8A PWWP2A THAP2 SNORA31 LINC01588 SNORD35A CTDNEP1 GPR32 IKZF5 SSBP1 H2BC4 PON1 TARS3
FAM90A8 P2RX4 PPME1 CYBRD1 SENP7 TBC1D10B SMARCC2 DQX1 JAG1 CYP20A1 GBP1 NPLOC4 HJV TSEN2 MCM7 NXT2 NPPC C18ORF21 ENPP3 GM2A CDKN1A WDR26 WDR3 MMP14 AGTPBP1
AP5Z1 SLC7A2 CDIP1 UGT2B11 RNF213 SNORA17A ITPA PCSK9 TST GOLGA6B EXOSC4 ARPC4 CLDN25 HOOK3 TRIM24 TJP2 YTHDC1 MYH9 LOC100506368 CRABP1 WDR53 MIR1245A AIFM3 ZRANB1 COXFA4L2
ELMOD2 SEC11A WDR54 LYZ MPHOSPH6 TEKT4 ACOX1 ZNF233 LRTOMT SREBF1 LRP12 RHBDD3 MLF1 EIF1AX MARK2 PKDCC ZNF302 KRTAP10-6 UGP2 TIAL1 RBM47 RALGDS ALDH16A1 PRRT3 HHAT
ATF1 COG7 CRTAP COA3 KMT5C RNF141 ATIC TTTY4C SEC13 RBM12B FAAP20 BCLAF1 ZBTB21 SCRN3 TRMT1L SPSB1 CARMIL1 SNAR-A12 PPP2R5D UPK1B RPS27L CPSF2 RRAGA SSC4D ATE1
MCEE ZDHHC4 TLX1NB RNF214 MIR3180-2 NEURL2 CADPS2 DPY19L3 CFAP210 GPAT2 SYNJ2BP POLR2J2 CENPA COXFA4 LDOC1 TMF1 ANKRD10 PHF11 CHSY1 SCAF11 ANKRD40 SNORD72 HEATR6 CBX4 CSNK1E
CD8A SNORD36B SNRNP35 EIF5 IRF9 PHLDA3 NSA2 PILRB TSLIG3A DIO3OS CARMN PC CD164 NFS1 NT5DC3 SMG1 MIR4317 C4BPB ADH4 TCL6 CLDN1 SP3 F11R PSME3 ARHGEF10L
MRPS23 ATP6V0CP3 PLEKHM3 TSFM SNHG8 PDPR ABCB4 SUN2 PRXL2C KLHDC3 RPS20 ZNF839 LOC644961 STAT6 SLC25A36 LMCD1 PIK3CA APOA1 EIF4E2 ZDHHC20 ULK4P1 SPSB3 MIRLET7F1 PDE4A SECISBP2
CRIM1 ZNF217 GRK4 NME1-NME2 KLHL41 ANXA4 ZCCHC14 CCNYL1 CDK12 SNAR-F ADAMTS17 DMAP1 KLHL21 LEFTY1 ARFGEF2 KATNAL1 ARHGAP17 HES5 DBF4B FAM13B RILP ALS2 SNHG32 NAB1 GJD2
SOWAHC CAPRIN1 RAB5IF DNAJC7 NUB1 FGL1 MTMR6 CSNK1A1 AGPAT1 TUBB4B PKN3 MIR3191 HS3ST3B1 EXOSC1 ZBTB5 MND1 UGT2B4 PROCA1 ODC1 SCARA3 PLEKHB2 IGSF23 ZNF575 PM20D2 HBA2
RRN3 EFNA4 RNASEH1 MRRF MEG8 ARRDC2 SACK1C PAX9 HARBI1 SMYD5 HNF1A-AS1 CSAD RUMY2 TMEM170A ARID2 GRAMD1A MIR2278 RNU12 BMS1P1 MRPL36 MKRN2 FBXL8 TUBGCP2 SNAR-D FXYD6
POC1B-GALNT4 BUD13 FBXW11 UBL5 USP53 BCRP3 ORM2 ATXN10 PPIAL4A EIF6 DUX4L5 SOX21 H2AC2P MIR3189 DNAJB14 SMCR8 SNAR-A2 C19orf47 MIR4313 UBR2 IL24 ARHGAP21 ITGA6 ANO7 LRRC28
UQCRQ MIF4GD TRAPPC3 HPDL SLC49A4 ARL2-SNX15 AHSG ST7-OT4 GNG3 THAP6 RPL32 SNORD12B SPTBN2 F7 LTBP2 NIP7 PHF21B C1orf210 MIR933 JADE2 MIR4729 GTF2A1 SDR39U1 BLTP3A PHF3
LRRC24 SLC10A5 MTREX ALG10B CLDN19 LOC645166 HUNK PDZK1 HSD17B7P2 ZNF410 LOC100288911 CMSS1 DCBLD1 NRM RRP1 SNHG20 SLCO1B3 OSGEPL1 IP6K1 FOXD1 MIR92B ANAPC11 GATA6 ORC6 MIR4716
FGF7P3 PEX39 GSK3B CEP78 MRPL39 MAP4K3 MRGPRX3 EPRS1 OGFOD3 RUNX1 ERMP1 CAPN7 TRAK2 ATP5MF ATP6V1G1 YKT6 CABIN1 HRCT1 RPL18A PDF MITF SPAG5-AS1 KLC2 ANKRD13D INSL4
RBFOX2 NARS2 FSCN1 NFKBIB CFDP1 OSBPL9 EIF5A2 UCK1 NLRC4 ID4 TRMT44 KLHL11 QRICH1 SNHG28 DNAJC25 PSMD7 WRN PRM1 MIR4741 FAM131C ITGB3 CNN3 PROM1 NIPAL2 GALNT7
MACROD2 CNTNAP3 ETHE1 USP18 WT1-AS NDUFAB1 UBE2O ANKRD20A3P SRPK1 PRR11 IQCB1 LAMP1 PCDHGA1 TCOF1 RBM19 PFN4 ARHGAP29 DIO1 CDH5 MAP3K5 KDELR2 ARID1A FBXO48 ZNF660 SFTPA1
TAFA2 MIR4692 ZNF740 KDM5A SPCS1 MIR641 ARSB YWHAG LTBP1 NMRAL2P UTP23 RNU4ATAC SLC43A2 ZBTB14 ASCL2 UCK2 TTC23L COPG1 MICOS13 IL1RAP RGS10 CDC42EP2 CEMIP2 MOB4 ZNF652
FAM3C CLOCK SNRNP70 PPIAL4F NDUFS7 CREG1 HPD CCDC97 GOLPH3L CASC3 SLC35F3 ABCB7 C19orf12 GADD45B MCM3AP-AS1 ASXL2 USP24 MED24 COX6A1 CDKN2AIP LOC100289656 TP53BP2 OR4D6 COTL1 MTNR1A
DEAF1 C3 ESCO1 FBXO24 FAM53C ST7-AS1 USP15 TMEM67 HARS2 FOXP2 ATXN2L TSN MRPL40 RPL24 MXD4 PFDN1 OR2F1 FAM184A ATP11B CHD8 RPS27A KDM3A LGR5 EPOR ADAMTS18
LOC100130451 TMEM192 DNAJC30 SERPINF1 CA9 CDC42EP3 NDUFAF5 MAPKBP1 LTBR KDM5D PTK2B C1orf74 FREM1 UBE2Q2P1 TIMM13 YIPF3 MRPL58 NUP58 SLC25A19 PRKAG2 PSCA NARS1 LINC01554 TTC27 CEBPE
DPP7 MIR4674 NNMT TRAPPC2B CDIPT HACD2 ZCWPW1 LINC00479 POMZP3 FGD6 TP53INP1 RHOV ORC4 FOXK2 MICU1 LOC100506469 LINS1 BRD4 DTX2 ANGPTL8 EDN3 ARHGEF1 ZBTB2 PRTG RPL3
TSC22D4 MIR135B TRADD FAM117B TAX1BP3 RAB42 RHBDL2 WDR83OS AKAP19 FILIP1L APOL1 HPS5 LOC100505549 MLLT6 SSBP3 FHIP2A KIF21A MIR376A1 SAMTOR PAF1 UBE2E2 SART3 WDR31 BCAM RNPEP
CNPY4 RPL8 SNORA84 ZNF627 FAM66E IGDCC3 TM7SF3 PAFAH1B3 MIR1260B ZNF696 ZNF248 QSER1 FBXO31 DDX6 COASY IL13RA2 RNF123 MTURN SMC2 CHRNA7 DTD1 MIR1915 CLN8 GCFC2 RPSA
FOXP1 RNF126 FRS2 XKR8 ITGB4 PINK1 C21orf91 PPP2R1A LOC100507537 UNC93B1 NBR1 SELENBP1 COMMD3 FRAS1 LEMD1 CREB1 ALG11 MDC1 TARS2 ZNF212 SNAP47 HDDC3 SLIT3 CELA3B TYW2
DDX49 ECI1 PCDHGA6 CYP2S1 SPINT2 NFE2L2 OLFML3 ZNF706 CYB5D1 C5orf15 CACNG6 HEXIM1 HIPK3 TMEM44 KMT2E SLC25A33 MIR3692 LENEP LIN7C FBXO34 PCNX4 ZFX UBR5 PPP2R5A CNTLN
FAM194C EMC7 PIGU PIK3R3 ZNF8 FAM171A2 MAP3K1 MTERF4 SIRT6 PRRT2 LOC100288181 BCAR3 STARD4 GPR35 MBTPS1 SNORD96A COL17A1 WASHC2A LETM2 MIR1244-2 MOV10L1 CD44 ADGRL2 NEDD8-MDP1 MBOAT4
PSMG2 KNL1 NXPE3 SLC6A14 HOXA7 SLC4A1AP PAFAH1B1 CATSPERZ PRNT FBXO25 GHITM CSRP2 DMXL2 NMI AOC4P REL PRSS23 PLAU CHMP2A SDHD ZFP37 H4C12 DNAH14 MTDH DBI
WDR87 TCHP ELOVL7 VIPAS39 SMAD2 TACR1 MXD1 ECM2 AAMP APBB2 PIF1 SCRN2 CXCL8 SLX1B-SULT1A4 ABRAXAS1 COL6A4P1 MRPS18C DTNA TRIP4 TBX2 GFM1 PLA2G2E IFTAP TRNT1 ESD
ERLN MIR4437 WWP1 MIR2861 NAPEPLD ALDH1L2 NUDT8 SBDS ZFHX3 PPIB HOGA1 LOC100289361 SLC39A6 FAM86HP FMR1-AS1 INO80B CMTM3 PRRG2 RDH16 MYO1B LHX6 STAMBPL1 GRPEL2 MIR548J WIPI2
RPUSD4 NPTN FLJ42351 GUCD1 CPEB3 ZNF76 FAM76B STAT5B INTS10 PACRG OR9Q1 ENAH TMEM63A VSIG10 SRPRA TMEM250 SLC25A44 BICRA NEK6 PER2 CCNI SEPTIN7 MRM1 RAD51L3-RFFL HAGHL
NDE1 C3orf70 IGF1 PTBP3 GON4L DRD1 SNORA64 LOC100507217 MRPL53 PTPRN2 RALGAPB NDUFAF1 IGFBP3 STC2 THOC6 SEMA3E HOXC5 BATF2 IFITM2 RTCB HNRNPUL2 YTHDF3 SRP54 MIR3648-1 YY1
HSF1 PART1 CMBL BCL2L13 CDK5RAP1 ZNF815P EPB41L4A-AS1 H3-3B LRRC43 DVL1 MYNN DDAH1 PELI2 SLC4A2 SNORA4 UQCRC2 LOC100128288 PBX1 JMJD1C SPIN4 TNFRSF13C TEDC1 MRPL41 MAPK13 C16orf46
CTDSPL2 QNG1 GSX1 NBL1 TMOD3 VTRNA1-2 RPS9 ARL14 HABP2 PIPOX GPATCH8 PRDX3 SMAD6 MIR3150B RHOQ ATAD3A ROCK2 CCL2 EGOT ZNF84 SERAC1 MPDU1 SERTAD4-AS1 FAM201A STIP1
HOXA5 THSD1P1 SLC35E4 DRAM1 SPAG16 SLC22A9 RRM1 DDX27 PHYHIPL CABYR H2BC21 XPO7 LRRFIP2 ATP5MC3 PUSL1 PEX19 TDP2 PXMP4 STMP1 WTIP LOC100507462 CALM1 TLN1 LRP4 GBA1
SREK1IP1 KRI1 ECE2 POLR1G ZBTB45 WDTC1 TMED8 SRRM2 PLK4 ELF1 MIDEAS ZNF616 LIPT2 NOSIP GCNT3 HIVEP1 MAP3K13 HOXC13 IKBKE NTAN1 MOB1A RMI2 ZCCHC4 BLOC1S3 ARHGEF12
JOSD2 TMEM80 MID2 FOXD4 THSD7A IFT172 CYP3A43 MRPL16 CHMP1B B4GALT4 KCTD2 TAOK2 GAL3ST4 LNX1 HMGN4 STRIP1 ATF3 NEBL PIKFYVE SOWAHA GALNT13 PPP1R9B ZNF689 RHEB TM7SF2
MIR190A CPS1-IT1 PLIN3 WBP1 POLR3C PGD ZNF443 MB21D2 LIMS1 ABHD10 SNX29 PCNP STOM TFAP4 AMMECR1L BSDC1 TSC2 F8A2 KCTD6 BTRC LOC100505817 RTL8C TGFB1 ATXN2 RNF146
TOM1L2 BTBD3 NFXL1 RAB11A UBE2A PANX2 TERF2 PLPP6 PRKCD HELQ GCKR ACOT8 LAS1L ACE2 RPN1 DISP3 ZNF761 USP4 JDP2 LOC100506804 TRNP1 MTG1 XRCC4 NOCT MIR194-2
DNAI7 SAFB2 FGA GNMT NIPA1 ZNF18 CCDC107 RIPK4 PHAX IER2 PAPOLG KRTAP3-1 CDCA7L ZNF770 DEK SPOP ADH1A RYK KIF12 IFRD2 ZNF438 USO1 TBC1D17 UBE2K ZMYND11
SNTB1 HCAR2 MARCHF3 TMED3 LINC01559 MIR3928 DCLRE1B DDX47 LYL1 SMAD1 SLC5A6 DDX5 GABRG2 ATG12 APOL3 PRKAA2 TEX101 LONRF3 SNORD56B PYCARD LYPLA2 LIMD2 CT45A5 SNORD17 SYAP1
MOSMO COX11 H4C8 AGPS ASPA SUPT5H SPOPL FGF1 SLC50A1 KMT5B RFESD MARF1 USP30 ATG2A A1CF PA2G4P4 RCBTB1 ZNF77 EIF1 RAB34 DRC4 FAM135A ZDHHC2 RASSF10 UBE2E1
BOLA3-DT UBP1 SLX4IP LOC339803 HMCES KAT5 TJP1 AARSD1 EIF3A STX6 EHD3 SEPSECS UQCRB LOC389765 HNRNPH2 SLC22A11 JUND NDUFAF6 SKIL MZT2B HSPA9 COLGALT2 MEMO1 DUOX1 LUC7L3
EXPH5 CPSF4L UGT2B15 GPAA1 REV1 MIR4739 CNR1 ZFPL1 GOLT1A CCN2 COPS7B NFE2L1 CYP46A1 WFDC2 ZNF765 SNAPC4 NIPAL1 ETFRF1 TOX4 UGDH CCDC174 TRPC4AP EFL1 SLC22A23 KRT23
DROSHA SH3KBP1 DENND3 R3HCC1L MCTS2 TCIRG1 TMEM232 CNOT4 COPE HES6 LOC100505795 CCNDBP1 PLEKHA3 MED13L XTBD1 MAU2 LRP2BP S100A3 CTDSP2 SCAND1 H2BP1 SRGAP1 NSMF PFN2 SLC26A2
STK4 SENP8 PRKCQ TLN2 GALC PTGR1 COPS7A TSPO2 FLJ37035 ANKRD36 TXNIP JPX MSTO2P TAF5 AFG3L2 TMEM217 SYNC OGFOD2 SLC25A12 PNKD RBM45 ALDH3A1 TSACC DNM1P41 ABHD15
RCL1 DCAF5 ERCC6L2-AS1 ZNF787 COL26A1 MTARC2 RPAIN CHD6 GFER SFMBT2 C4orf51 PASD1 HEXD PSEN2 KDF1 SYT11 CDK5RAP2 MIR3618 AGT IPMK CHCT1 DDI2 ZC3H6 FAM114A2 MYL6
ABTB2 DNAAF2 ICAM4 TSNARE1 SUPT3H UHRF2 ADSS1 ZC3H3 QTRT1 FLRT2 NOXA1 POLM NCDN PGAM2 EVA1A GOLGA6A POLD3 FBRSL1 TUT4 RBM22 GPX4 ZNF513 TYSND1 RPS24 RAB26
RBBP5 IKBKG MSI2 FAM177A1 NIT2 LYSMD4 RNF185 MLYCD LOC148696 SNX13 GDPD5 BET1L PAPLN SUN5 EPS8L2 C15orf40 NUDC NRGN RPL13 TTC4 NMRAL1 IPO8 ADD3 RANBP2 CHDH
FADS3 DDX11L1 ST20-MTHFS MIR1539 POLR2I SIK2 C15orf61 MELK GSTT1 IREB2 NFYB PLCL2 KDSR EDARADD ELL2 RANBP1 NABP1 LPA KIF25 CHMP2B UPB1 CEP85L SNORA24 SOCS4 CYP2B6
GBP3 DTYMK ZNF292 FAHD2A PON3 KBTBD13 MIR1185-1 LOC100289230 CYTH2 GPRC5A XPC HMBOX1 FER AP1G1 AGO2 MIR4256 NAMPT DEF8 TGIF1 CDC42 LTV1 C9orf40 SNORA74A SPPL3 MRPL44
ARG1 G3BP2 DDX11L9 TMEM243 SC5D SLC38A7 GPBP1L1 CHPF2 ZMYM2 EIF2S1 HAL XAB2 EPM2A TXNL4B RAB35 FBXL15 PLAC8 ZNF670-ZNF695 MIR3936 ITGB1BP2 IMPA2 FRYL CPEB2 RNF26 PPP1R3D
SMC3 ANTXR2 ZMYND15 ARHGAP5 RTN4IP1 CDS2 RMND5A CTBP2 H2BC20P HECTD4 FOCAD AEN ARHGDIA PIH1D1 KATNBL1 SLC35A3 LPAR3 SPRED1 CHRNA4 DRAP1 SUPT16H GNAT2 RAB2A DACT2 ID2
PPM1D ASB7 CD38 PDAP1 MARCHF4 SSUH2 BPIFB2 VPS4B ISCA1 SERPINA4 ZNF837 TMEM101 HNF4A SUGCT TRMO B3GNT3 LSM11 PTGR3 FUS AEBP2 BAZ1B TMEM248 LOC100507564 FADS1 LOC155060
VEZF1 GIPC1 H2AC17 PAFAH2 HSPB1 UBE2Q2 PMS2P1 IMMT PGK1 MOB2 SERPINI1 ADAMTS12 CLDN18 PLEKHM1P1 GSTP1 SEC14L5 CES1P1 ERVK13-1 SLC25A16 ZNF780A PTMA RASEF TXNDC11 ZNF100 PLCG1
TRAPPC11 GPR135 EDC3 MRPL15 ZBED5 IL15 RFX3 NFIA ERCC6 TTC21B CAB39 PRKDC ATG14 MSTO1 GTSF1L PRDM10-DT PPARGC1B TOB1 EIF3G CTDP1 LOC440173 EVC CAPNS1 MIR4651 MTIF2
TAOK3 FRAT2 PROC PIAS1 WDR19 ZKSCAN8 SPECC1 THBS3 AATF COG3 C8B RCOR1 UROC1 ZNF140 TCIM TNRC6B SERPINA7 CEP68 NOTCH2 CHMP6 KPNB1 CCDC38 LOC100128164 NUCB2 BZW2
H2BC9 OXSM NEK7 AFP CENPF HEXA PELP1 H6PD DDX54 MEX3B MIR4665 RAB5A TES ZHX1 FLOT2 NAT10 CEBPA SNAR-A14 NEK8 NAA16 POLR1E PARP2 INPP5D ZNF385C AIG1
NIBAN2 MAFA UBE2V2 PLEKHJ1 SUPT6H PPP1R14A MED11 SND1-IT1 PCGEM1 CSTF3 ME1 MNX1 KLHL18 ZIC2 POLQ ITPR1 NUMB SRGN TBC1D5 LAMTOR5 MAB21L4 ZSWIM7 GLIPR1L1 GLB1 HEBP2
SLC35E3 ATP23 CYP27A1 FADD GFUS SNORD45C NOMO3 SNORD46 PDE6A TMEM60 MRPL1 FUT6 RASGRP3 SPATS2 MICALL2 IL11RA SANBR ZNF569 PCMTD2 SLC30A7 FSD1L ABL1 SMAD4 NAT8 VMAC
SMAD7 SOX12 GSG1 TPST1 TOMM7 CCDC126 RPL18 TEKT1 WDR13 C5 C19orf25 OSTF1 IER5 ACOT13 MEGF9 CNOT6L CASP7 TUBGCP6 CREM RRN3P3 RPL7L1 CCL19 FICD MGC12916 ELF5
IMPDH2 SELENOI TINAGL1 FUT5 JAK2 SLC30A10 GTF3C3 ID1 CCNE2 LGALS8-AS1 FUT2 WARS1 NOL4L OSBPL8 KAAG1 PNPLA7 MREG PMF1 BNIP3L WTAP WWC2 ARL15 TCAF1 MST1 LPXN
COL7A1 MAP9 ALDH1A1 THAP7 NEAT1 PPP1R9A GINM1 PEX26 COL16A1 FAM90A9 CAPN5 SPRY4 NBPF11 NUDT19 BRPF1 DIP2C DLAT DUSP14 ZNF440 TAF1 ETFB ZNRF1 MIR3687-1 MYO19 LOC644656
RLF SPEN RIPK1 IFI6 RAET1E CHAF1B TMEM138 MIR4523 ATP6V0E1 DHRS7 TMEM259 SLC36A4 NIPBL SEMA4B COMMD4 ACOT1 MIR3926-2 YPEL3 RITA1 RCAN1 C17orf75 SENP6 AFTPH MRGBP HSPH1
TNFRSF21 KIAA1328 BEND3 CATSPER2 STK3 CREB3L2 PARP4 ZSCAN32 CFAP69 TREM1 MIR4756 TBL1X RASSF5 PDE4D ZNF497 HACD3 EED RNF135 KRABD1 SEH1L C1QA YWHAQ ZNF516 TOP2A GSK3A
LEAP2 KCTD15 ESS2 NRF1 DCAF1 EWSR1 MIR23AHG MIR330 FOXN3 CXCL5 SLC7A5 MARCHF6 RAI1 HNRNPH1 PMS2P3 LOC100128531 PRR18 AAA1 FAAP100 TUBG1 RAB4B-EGLN2 PHF14 TTI2 RPP40 CHRNA1
CRNDE NME3 CYP4F24P PSME4 GJB1 PSMG3 POC1A ZNF428 TMEM14C ATP1B3 TXNRD1 CACNB3 NMT2 HDIP1 KAZALD1 MRS2 GFOD2 MIR629 EXOSC2 PCBD2 SLC25A5 FDX2 SNAR-A8 AK3 COLCA1
REXO1 PLXNB1 EIF2AK2 RPS16 EVC2 ZNF800 DPP8 GNG12 SNORD2 WDPCP DHX36 SYK CUX1 CHIC2 AKAP17A SH3BP4 RBFA H2BC26 STOX2 ZFTA DHRS4L1 VAPB BOK-AS1 TMPPE SNORD139
PDE8A NOL7 YPEL5 ARFGEF1 LOC100288842 KIFC3 OST4 INSIG2 PICALM ASPSCR1 LRRK2 EP400 IL1R1 GSPT1 SLC7A11 THOC5 FOXRED1 OCRL ERF SSU72 SLC52A2 BRIP1 CBX8 UCKL1 TELO2
VASP ASB6 FLII TSPAN8 MIR23B BBIP1 ZDHHC24 IRS1 RMRP USP48 SARNP RMI1 MFSD11 OGDH POC1B BTC TCP11L1 PKD1L1-AS1 G2E3 RFC1 CNR2 EXOSC3 EFNA5 DOCK11 ZNF284
FLJ33534 PLEKHA5 MIR4284 RARA IGFBP1 FYB2 ELF3 DUOXA1 MIR4282 DNAJC2 CLLU1 SGPP1 E2F4 SCML4 NGB UFL1 MIR1538 KCNB1 ZKSCAN3 ERN1 DIP2B SBK2 UST BCL6 NCCRP1
FAM8A1 STYXL1 TSTD2 F2R MIA2 NDUFS6 TAS2R19 INTS13 TMEM184A KLHL36 SMG5 OIP5-AS1 ANKRD20A11P TMEM86B MIR1292 SRSF8 MCCC2 YBX2 RNF111 CRY2 PARS2 ACTR2 MIR549A SAMM50 FURIN
SIRT1 PKM GTPBP2 DOCK1 MRI1 ALDH6A1 RSF1 HTATSF1 AGO4 MAPK8IP3 CDC123 CISD3 RAPGEF1 IL27 SHMT2 NRARP FCHO1 TACO1 SNORD55 CDR2 CEACAM3 MIR3180-3 PKN2 BTF3L4 TRAPPC8
FOXM1 WAPL SRRM3 SS18 AP3S1 GLYATL1 DRAM2 LIN28B PITPNC1 SUZ12 H3-4 ESYT3 KIAA2013 LRRC46 FCHSD2 UBXN10 NUDT17 SOD1 ART4 LMF2 HMOX2 TCEA1 ZC3H14 DYNLL1 PDCD6
AFMID FAM186A FGF7P6 SIAH2 MIR3148 CYTH1 TMEM165 UBE2S PLEKHO1 TBL2 MIR29A ATP5F1B CLK4 HOXC6 CCT3 SLC30A4 COX5A PDK4 PGAM5 STARD13 POLR2J3 ABHD8 ATG13 PYCR3 ADGRA3
FAM167B SNORA63 SIX4 C8A TMBIM6 IKBIP CD209 PCK1 IRF1 SNORD45B NFAT5 RICTOR ZNF10 MGC16275 LYPD3 BTN2A1 ANG HSD17B4 NDUFC2-KCTD14 ZFYVE28 E2F8 THEM6 NHERF2 MIR4637 SNORC
EID2B COG2 SEC16A SGO1 USP6NL LINC02870 SPATA12 DNAH7 UGGT1 ZNF570 SPC24 HSD17B2 DDX55 MASP1 ANP32A DEFB127 GSTA4 SOX9 LOC153684 GPBAR1 PPP1R15A PGS1 G6PC3 PSMA4 RPIA
MRPL46 ATP6V0A2 ST3GAL2 IFT20 ABLIM1 CD47 YEATS4 MIR4721 HERC2P3 TXN CDC6 PTPN12 RNF43 CYP3A5 DOC2A BMAL1 LOC100128361 KAT6A AKAP7 ARL4A TSLIG1 NSMCE4A EIF2D THEM4 HNRNPA3
ZNF704 H2BC18 IBA57 ZNF83 F2RL1 IVNS1ABP TRIM59 FAM234B ACOT2 LRRC49 MSANTD3 SUGT1P3 PABPC1L BTN1A1 KEAP1 CUL3 REEP3 CFD C17orf58 MAP3K9 GGTA1P CIMAP3 WASF2 SLC35F6 MTUS1
CAPN10 RNF44 PCMTD1 H2AC4 ACADM GET3 NUAK1 RSBN1L TLL1 ANKS6 BHLHA15 RUNX1-IT1 ZNF12 LSG1 CHST13 ZFAND4 TAF6 WBP4 LINC02817 UCHL3 AFM SPTBN1 PLCXD2 KIF16B KMO
EIF4A2 ARL2BP MIR1471 STAT3 LINC00273 RAB20 LDHB NR4A3 NOC4L RBM26-AS1 ANKRD11 TMEM18 LOC646762 BCL7A CD55 MZT2A STX7 MAML2 CCDC170 MAFG-AS1 DRC2 YIPF6 EEF1E1 MAPKAPK5 HSD17B6
CENPQ NUDT2 CCDC43 GSTZ1 MIDN PPIH METTL27 PSTK SLC27A5 DRC12 KDM5C CHD4 GFPT1 RSRC2 MRPL32 MBP MIR561 PATJ STK35 ZNF680 ZNF615 ARHGAP42 RPS29 VILL MRPS2
PKD1L3 HAUS6 TRUB2 OGFOD1 ADAM17 LIN52 DUX4L6 CDC7 TPM1 RRBP1 MIR3652 HAGH LOC157273 UBQLN3 NBPF1 TSPAN33 NOP14-AS1 IL17F INHBB CSF2 DDX11L10 FDFT1 UPK3B COX19 TIMCC
BTBD19 CNTD1 H4C16 SFXN3 COL27A1 KMT2A MSH2 TBC1D23 SOCS2 NXT1 PHF21A DZANK1 SLC37A4 CTTNBP2NL CTSA PIGW TOP1MT TSHZ2 ALDH5A1 MIR4429 NSD2 COLEC12 SCO1 PLD1 QDPR
OAZ1 LAMTOR1 PPP2R3B MIR4784 FRA10AC1 ART1 TP53I3 APTX CCDC148 TRIM25 ZG16B NFATC2 SNAR-B2 HADHA MRPL23-AS1 ASB4 LINC00410 PRSS27 DDX42 EPB41L4A ZBTB20 CCDC47 MYLIP RAD18 MIR3128
SCRIB WDCP SPMAP1 ACTR1A C20orf96 SNORA48 PSMD3 SAP30 RASA4CP VDAC3 IQCE TRAPPC12 GOLGA8B SCN9A SNORD43 ING3 KRTAP4-8 CDC42BPA TBC1D8 GLRX2 CD2BP2 VMO1 THBS1 SMN1 CDH7
ZMYND10 GALM SEPTIN7P9 ZKSCAN1 MAPRE1 DEPDC7 ZNF500 CERS6 ALLC LINC00324 MCFD2 HNRNPF RIPOR3 CBR3 COQ10B FOSL2 SMURF2 RUMY4 MIR101-2 PRPSAP2 PANK1 STXBP3 DYNC1LI1 PNLIPRP3 PLGLB2
CLN3 AP4E1 MNS1 FAM86C2P ANGPTL5 AMACR C2orf68 GYG2P1 ARL6IP4 SSBP2 CRLF2 MIR4707 IFI27L2 MRPL17 AADAC KLF15 CHMP5 SLC5A2 RHOT2 PNO1 HOXB7 CAMK1D EXD3 VIM THUMPD2
DCTN5 SIX5 NECTIN3-AS1 PROX1 MAGOH DEPDC1B SLC38A3 APBB3 BAX BASP1 PUF60 TUBGCP5 UBL7 SF3B5 PNPT1 PPP1CC ESRP2 ERMARD RHOC TRAF4 SNAPC2 ANKRD49 SLC2A3 OXR1 RSPH14
MIR31HG TAPT1 TMEM177 AMZ1 NIF3L1 INTS1 ZMIZ1 CCDC127 LIN54 SHARPIN CCDC90B RPL23A FLYWCH2 SELPLG CDCA4 MRPS26 AGA NUDT16L1 CCDC144BP ANKRD20A1 FBXO17 PSAT1 FXYD4 TRAPPC13 PSMB3
VGLL4 FAM13C KIF20B FPGS SMA4 SEMA4F MIR618 TRNAU1AP BCL2 ZNF655 CLASP1 HSD17B10 RMP64 HIGD2B SNAP25 RPL27A ERBB3 ATP1A1 PRKCI PRRC1 TSHZ1 CHST15 SLX1A-SULT1A3 HNRNPA1L2 MIR9-2
RAB21 ANKRD12 CHTOP TRIM47 SNAR-A6 ZC3H4 FBXW5 CARS2 RNF32 PIEZO1 SMYD2 CDC42BPG SURF2 CX3CL1 ZNF649 PLEKHA7 HLF MIR3175 SLC3A1 DHRS4 RNF167 NEK11 ZNF772 HJURP POPDC3
ENGASE SLC39A11 MAN1A1 SAAL1 APOL6 ZNF221 TNFSF4 ZNF436-AS1 CCND3 MAP3K3 PPM1B TNS3 POLG CCNT1 PNRC2 LOC645513 RPS5 GPR119 LOC100093631 RAB30 DCHS1 FIZ1 ATRN DUSP10 WASHC4
LOC286359 HES1 MAFF LRP3 SARS2 STAG2 MTERF1 NEK4 MAGED1 HSP90AB1 SNAR-C2 ZSWIM3 CIMIP5 ADO COX20 SNX5 MIR589 CRYZL1 DALRD3 CST13P CDK6 EI24 C11orf68 INSIG1 ANLN
CYB5A FCGR2A MCCC1 C18orf32 IMP3 SSH2 EXOSC6 CLCN7 ZNF3 SDE2 MCM2 U2AF1 POLG2 CRACR2A COPS2 DRICH1 MIR181B2 GUSBP2 MTHFS BRAP ZNG1C RALGPS2 GBF1 RNF115 STX2
RNF187 UFD1 TLCD5 RPL32P3 NSL1 SUMO1P3 ZNF395 NUP43 IQCH LOC653160 NDUFV2 PROSER2 RNF122 H2BC5 ZNF532 EFNA1 BFSP1 SDC1 SERINC1 POLR3B BNIP3 SP9 ELAVL2 MED22 RBMS2
NR2C2 SMC1B TIGD5 CDK9 LINGO1 CLDN22 UBE2F-SCLY MIR4321 APOA2 HSDL1 VHL CARINH MAMLD1 LRRC37A3 VPS28 RNF128 SPMIP10 NPRL2 ATP5MC2 BNIP1 LOC100131691 PLPPR1 SNX19 FGD1 PSMC4
GNB1 SIT1 MRPL11 MIR548H4 EMBP1 UTS2B NIN CLGN H2BC13 BHLHE41 STAT1 NDUFB3 STEAP2 BMP8B TMED10 CCNK GAB1 MED4 ASB1 FBXO40 RTTN SNORD114-27 DKKL1 DNAJC21 LINC00261
EIF3J LGALS8 TMIGD1 CAHM ZNF668 MAD2L1BP PNPLA8 POLE2 SLC26A1 PACS2 ATP5F1D ELAC2 POLE4 MBTD1 GALT RAB37 NCK2 MPLKIP MKS1 RTKN SNED1 APOH TSG101 EMC9 LINC00313
RPL27 MIR24-1 AKT1S1 SACK1G MVD ZZEF1 RPA1 SNRPE CKLF-CMTM1 HEG1 N4BP2L2 NRSN2 ZC3HAV1L LOC285000 CLP1 SLC35B4 H3C11 SLC45A4 PTGIS PRR35 EIF2S3 ART5 GPR107 SLC35A5 MIR4466
TMEM168 RBP4 PGBD2 IL6R PARG GOLIM4 CDON STKLD1 MIR545 PGGT1B SQOR COMMD3-BMI1 TFE3 TMEM114 REV3L LRCH1 MIR1245B EMP1 PFKFB4 SAT1 KIF5C KREMEN1 GTF3C1 RAB1A CFH
SLC34A3 DDTL CASP3 LCLAT1 RAB11B AKR1C1 EPN2 NLE1 LAMB1 LOC256880 DSTNP2 HINT2 NFIL3 MIR592 SUDS3 CISD2 GTF2H3 PDXP TSC1 SLC2A4 TMEM263 ASCC3 REP15 FRRS1L UTP25
SNORD101 PHOSPHO2 CRELD1 RAD51C IER5L CTSB CCDC6 CPSF7 UTY MYRF-AS1 TOR2A RPS3A MOGAT2 SYNM FOXA2 SULT1A4 TUBB4A MYBL1 LAMB3 GPD2 ATP6V1C1 CKAP2L LZTS2 SLC30A1 CEP170
ZNF586 RRM2 IBTK SUFU RNF103 CEP70 C3orf18 MIR520G RPPH1 OR4K5 MARCO ZNF827 GPC3 METTL21A ESYT1 PFAS TMPO PIK3IP1 FIBP SNORA56 VIRMA SLF1 PIP4P2 GTF2H2C TTYH3
SAE1 AMFR CNEP1R1 MMD HIVEP2 BMS1P4 UBE3A ZNF484 FARSB FZD9 TMEM69 DAPK2 BCL2A1 PRKRIP1 MAGI2-AS3 PCNX1 TIPARP
